voltage-gated monoatomic ion channel activity involved in regulation of presynaptic membrane potential
Macaca mulatta, Gene Ontology annotations

Voltage-gated ion channel activity, occurring in the presynaptic membrane, involved in regulation of presynaptic membrane potential. This is a key step in synaptic transmission, following the arrival of an action potential at the synapse.

Identifier: GO:0099508
Synonyms: voltage gated ion channel activity involved in regulation of presynaptic membrane potential; voltage-dependent ion channel activity involved in regulation of pre-synaptic membrane potential; voltage-dependent ion channel activity involved in regulation of presynaptic membrane potential; voltage-gated ion channel activity involved in regulation of pre-synaptic membrane potential
Parent terms: is a voltage-gated monoatomic ion channel activity
Aspect: molecular function
Evidence codes: IEA electronic annotation

Genes annotated directly: enables, IEA (4):
- KCNA4 (potassium voltage-gated channel subfamily A member 4)
- KCNJ11 (potassium inwardly rectifying channel subfamily J member 11)
- KCNJ8 (potassium inwardly rectifying channel subfamily J member 8)
- SCN1A (sodium voltage-gated channel alpha subunit 1)
